Organism: Homo sapiens
Source: ChEA3 tissue library, muscle
Content: genes co-expressed with the factor in samples of this tissue

Co-expressed genes (300):
RHOC, ELOVL1, PMM1, MYDGF, RABAC1, KDELR3, CYB561D2, TAX1BP3, GMPPA, TMED9, CIB1, TOR1A, RAB32, ARPC4, C11orf24, CKAP4, GFUS, CLTA, DOLK, CDR2L, SLC35C1, SLC35A2, DPM2, TM9SF1, ARF4,
UBE2Z, B4GALT7, PPIB, WDR1, YIPF2, DHDDS, ALG1, SLC52A2, AP2M1, PI4K2A, NMRAL1, TM2D2, YIPF3, REXO2, SLC35B2, VASP, EIF6, SEC61A1, ALG2, MANBAL, YIPF5, SEC13, CHPF2, ACOT7, NAT9,
ARFIP2, RAB34, SDSL, TLCD1, CAP1, PRAF2, COPG1, AP1S1, GNAI2, IKBIP, RIC8A, TPD52L2, FNDC4, YIF1A, SSR2, MSANTD3, CLPTM1L, BRMS1, NANS, ATOSB, IMPDH1, AP2S1, VKORC1, SELENOS, SNX17,
RCN3, RAB5C, MAN1B1, S100A11, DDOST, APMAP, SNAPC2, TMEM208, ERLEC1, SLC10A3, NUDT18, APRT, SH3BGRL3, YIF1B, P4HB, RNPEP, CLIC1, FXYD5, LRRC59, POFUT2, SMPD2, TRAPPC3, TXNDC12, TALDO1, BAX,
BCAP31, RRAS, SEC23B, ASL, GOSR2, GBA1, NAGK, TRADD, GLT8D1, NECAP2, PLOD3, SLC38A12, MYL12B, ASPHD1, TBC1D10A, TLCD3A, PDIA5, DAP, MFSD12, EXT2, ARPC1B, KDELR2, EMP3, YKT6, TSPO,
PLOD1, PHLDA2, STT3A, SERPINB8, MTHFD1L, PPP1R18, ZDHHC12, HM13, SLC39A7, SLC35B3, PDCD6, MINPP1, SEC61B, IFI27L2, AGTRAP, TBL2, DCTD, SURF4, PGLS, EDEM2, CFL1, CDK5, CD99, GLB1, PRDX4,
RPN2, FAM174C, PXDC1, MARVELD1, CDR2, TCTN3, FAM114A1, FICD, LMAN2, RGS19, SELENOM, TRIP6, COPE, ARPC1A, CHID1, LDOC1, COTL1, GUK1, GTF2E2, ERGIC3, PHF23, UCHL1, TFG, CTTN, B9D2,
TMEM214, DPAGT1, FBXW9, LMF2, CD151, MRPL17, DEGS1, B3GAT3, GLMP, PUSL1, WDR46, CAVIN3, CCDC137, P3H3, MTX1, FUCA2, RCE1, DUSP14, GSS, SPATA2L, ARF3, MBOAT7, FKBP2, GSTP1, APOBEC3C,
MEA1, DOK1, SRPRB, SHISA5, PDCD1LG2, PRR13, EVA1A, KLF16, TMED3, C14orf119, SYDE1, RALB, FKBP1A, ORMDL2, RAB35, RAB11FIP5, SHKBP1, SEC24D, SRXN1, AP3S1, SHC1, EXOSC4, GPR176, SNX7, KIF3C,
GARS1, TAGLN2, RIPK2, TNFRSF10D, DPP3, FIBP, CANT1, MMP14, CORO1B, KIF7, PIGV, CASTOR1, ULBP2, CYBA, AKR1A1, TBCB, EMC7, PES1, SCO2, SIL1, USB1, RRBP1, SDF4, GPR108, LRRC8A,
CLBA1, PEF1, ANO10, OAT, SLC25A1, SMAGP, MED8, MGAT2, ATP6AP2, GAS2L1, PDIA3, CSTB, MARCHF4, GPX8, TMEM256-PLSCR3, GPX1, CNN2, BAD, RELL2, SCAMP2, IKBKE, BET1L, STX5, EFEMP2, TMEM115,
SERP1, FKBP10, NCLN, ZFPL1, PRELID1, FKBP1B, PYCR3, ARPC5, TRIM46, SLC39A13, BUD31, ARPC3, CLEC11A, VPS26B, TNFRSF10B, GLIPR1, EXT1, P4HA2, P3H4, KDELR1, STYXL1, TSEN34, RNH1, RHOG, MPZL1

Transcription factor: CREB3 (cAMP responsive element binding protein 3)
